# Oliguria and anuria

Organism: Homo sapiens
Source: Enrichr library PheWeb 2019
Set type: genes mapped to variants associated with a trait
Resource: http://pheweb.sph.umich.edu/

Genes (20):
ADAR, B4GALNT4, CCDC92, CELF2, DLG2, EXT1, LINC00923, MACROD2, MAP3K13, NDRG2, OSBPL10, PLCG2, RFLNA, SCN10A, SLC35F2, SMYD3, VWA7, ZMYM4, ZNF664, ZNF860
